positive regulation of striated muscle contraction
Danio rerio, Gene Ontology annotations

Any process that activates or increases the frequency, rate or extent of striated muscle contraction.

Identifier: GO:0045989
Synonyms: up regulation of striated muscle contraction; up-regulation of striated muscle contraction; upregulation of striated muscle contraction
Parent terms: is a regulation of striated muscle contraction; is a positive regulation of muscle contraction
Regulates: positively regulates striated muscle contraction
Aspect: biological process
Evidence codes: IEA electronic annotation

Genes annotated directly (3):
- ttn.1 (titin, tandem duplicate 1): involved in, IEA
- mylka (myosin, light chain kinase a): involved in, IEA
- obscna (obscurin, cytoskeletal calmodulin and titin-interacting RhoGEF a): involved in, IEA
